Organism: Rattus norvegicus
Source: Rat Genome Database disease ontology annotations
Evidence codes: ISO sequence orthology

Genes annotated directly (1):
- Dcaf8 (DDB1 and CUL4 associated factor 8): ISO from CTD; ISO from OMIM; ISO from ClinVar PMID:25741868

Disease: giant axonal neuropathy 2
An axonal neuopathy that is characterized by distal sensory impairment, lower extremity muscle weakness and atrophy, and giant axonal swelling with neurofilament accumulation, and has material basis in autosomal dominant inheritance of heterozygous mutation in the DDB1- and CUL4-associated factor 8 (DCAF8) gene on chromosome 1q23.
Identifier: DOID:0090069
Synonyms: DCAF8-related condition; GAN2; giant axonal neuropathy 2, autosomal dominant; giant axonal neuropathy, autosomal dominant
Parent terms: is a autosomal dominant disease; is a Giant Axonal Neuropathy
